Disease: autosomal dominant nonsyndromic deafness 15
Species: Mus musculus
Database: Rat Genome Database disease ontology annotations
Description: An autosomal dominant nonsyndromic deafness that is characterized by postlingual onset with high frequency progressive hearing loss and has material basis in mutation in the POU4F3 gene on chromosome 5q32.
Identifier: DOID:0110546
Synonyms: autosomal dominant deafness 15; autosomal dominant deafness 52; autosomal dominant nonsyndromic deafness 52; AUTOSOMAL DOMINANT NONSYNDROMIC HEARING LOSS 15; DEAFNESS, AUTOSOMAL DOMINANT 42; DFNA15
Parent terms: is a autosomal dominant nonsyndromic deafness
Evidence codes: IAGP association of genotype and phenotype; ISO sequence orthology

Genes annotated directly (1):
- Pou4f3 (POU domain, class 4, transcription factor 3): IAGP from MouseDO; ISO from OMIM
